PFEIFFER
Homo sapiens, Harmonizome dataset Klijn et al., Nat. Biotechnol., 2015 Cell Line Gene Expression Profiles

disease: diffuse large cell non-Hodgkins lymphoma (B lymphocyte primary) (Cell Line Ontology, CLO_0008423)

Set type: cell line
Association: gene-cell line associations by differential expression of gene across cell lines
Measurement: gene expression by RNA-seq

High expression (1577):
LOC400590, CCNI2, KIF3A, TRAPPC13, TTLL11, RPIA, USP34, LOC100287042, KLRA1P, AFMID, REL, LOC646021, SLC25A19, PUS10, HLA-DMB, XRCC4, MDH1, GOT2, RBM17, STIM2, SLC15A3, DEXI, VPS13B, MMAA, HDIP1,
PEX13, DCTPP1, LOC644936, MRPS27, LYSMD2, ZC3H7A, CHEK2, DEMA1, BCL2L11, BID, GNB4, CD74, CUL3, SEC24A, PITPNC1, LSM10, UBTD2, CIAPIN1, SEC61B, UGP2, BLM, ZFAND6, XTBD1, YTHDC2, SHLD1,
ZNF815P, GRHPR, LRRC37A3, LINC02901, PTPRCAP, APTR, CYB5R2, NF1, GINS3, RAP1A, PRDM15, RAPGEF1, TMEM60, KRABD5, CD83, HLA-DMA, ORC2, PRO0611, TBCA, ZNF460, CD27-AS1, MED7, SLC25A46, WDPCP, PAPOLG,
CD27, ZNF207, PALB2, NUDCD2, NIPA1, SLC29A1, POLR3K, RAB30, CLINT1, SCART1, ITSN2, SLC2A5, CXCR5, PTPN1, TVP23A, KANSL1, CLEC16A, HSDL1, IL17RB, LOC100507002, IKBKE-AS1, SNRNP25, PDCL3P4, RECQL5, ZNF346,
SPAST, ERCC8, SERPINB9, MBD2, ZNF281, SLC25A17, ZNF101, DIPK1A, GM2A, PSME3IP1, SNX29, SEPHS2, FNBP1, NUBP1, CREM, SANBR, LCMT1, MGARP, LOC399815, WNT3, PASK, SNORD4A, SMPD3, BCL2A1, LIMD2,
SEPTIN1, SNORA50C, CCNC, CCDC117, ABHD1, CWC27, NSMCE1, CYB561A3, PLCG2, DYNC2LI1, BOLA2, GRB2, ZNF876P, SCARNA9, U2SURP, SBF2-AS1, MOB3C, RETREG3, IKBKE, DNAH7, ZNF341, HSCB, HTR2B, DNAJA2, C3orf38,
SAR1B, MYH11, HDAC7, KGD4, TSPAN33, HLA-L, LOC554249, SLC12A2-DT, PBX4, UIMC1, TMEM161B, PHAX, JADE2, GPCPD1, LINC00847, GATM, LTB, MIR4721, CCDC192, NSMCE3, DOCK10, DNAJC7, ZNF563, IL4R, SLC9A5,
CPSF4L, TBC1D32, SGF29, COX4I1, CAAP1, CCR10, CPEB4, THG1L, DNAAF4, LCT, SNHG3, PPP2R5C, SAAL1, GGA2, ANKRD44, NSA2, SRP19, VPS54, HYCC2, UBXN11, WDR59, ILRUN, METTL8, LOC100289092, SLC38A9,
GSPT1, SLC39A11, TAF12, THUMPD1, FLJ21408, PPP2R3B, RSL1D1, NDUFC1, LSM8, WDR54, WWC3, INPP5J, TMEM97, LIPT2, ALDOA, AGGF1, TBC1D22A, METAP2, MYADML2, RPS15A, SFXN1, ST20, S1PR2, SLC23A2, EPS15,
FGF7P3, PTCD2, TEFM, HILPDA, HDAC1, NCOA3, LINC00174, ZNF48, ZFP90, ITGB3BP, BORCS8-MEF2B, STX18-AS1, MEF2B, N4BP2, CHCHD4, NRBF2, SLC25A33, RRN3, FBRS, MRTFA, DUSP2, ANKRD26, CHD9, IK, RBM22,
C16orf86, IST1, POLR3E, SERTAD2, PDSS2, CDC42SE2, SFXN4, OTX1, CAMLG, PTRH2, FAM81A, PPP2CA, GLIDR, PHF19, PRR14, PRDM10, CSNK2A2, PREB, TSLIG1, BLOC1S4, ORC6, ST20-AS1, ARMC1, LOC100506083, ZNF775,
SNORD42A, MANF, DHRS13, PTAFR, TUBB4A, SCARNA2, SIGLEC10, ELL3, LYN, CEP290, NT5DC1, BIRC3, GPLD1, SCOC-AS1, KIF26B, GABARAPL2, TLK1, SLTM, SWAP70, CTSS, E2F5, ALDH5A1, KIRREL2, TEX9, CFDP1,
SLC1A1, ST20-MTHFS, EBAG9, PHTF2, SLC68A1, BCL6, ZBTB1, H4C16, UQCRC2, VCPIP1, NOB1, RNFT2, SOD1, COQ9, UTP15, ZNHIT3, SERPINB1, MTFR2, ATXN10, ASCC1, CAPN11, SNAP23, AHSA2P, UVRAG, MTHFS,
SS18, RFTN1, COBLL1, ACSF3, BRCA1, FOXP1, RAD50, ZNF174, DNAJC8, PTDSS1, POU2F2, CCDC43, SUZ12P1, ZBTB25, ACAT2, MKS1, NCOA1, COX7C, SNX11, EAF2, CANX, MRPL22, H1-4, RAPGEF6, CFAP68,
FAM53C, CLEC2D, GALR2, VDAC1, RPL13A, SNORD42B, CERS4, ZNF107, C16orf95, MVD, RDM1, ALG2, ISCA1, EGR2, ABHD3, GFM2, RPL23A, LOC100507599, POU5F1, EHD1, DLEU1, RPS23, LDHC, CSK, DCAF17,
B3GNT4, SLC30A4, GINS2, CCDC73, SNHG4, ITGAL, CBFB, ATPAF1, RTN4IP1, KDM8, PGS1, ATP11C, KIF22, CENPH, CCDC66, CDKL3, MRPL10, CD37, HCST, ANKHD1-EIF4EBP3, ABLIM1, TAF9, RPS6KB1, SHQ1, U2AF1L4,
PCAT6, MALAT1, MAP3K7CL, LHFPL2, R3HDM4, CYTOR, PLCXD1, LOC440028, ZCCHC10, RIOK2, ZNF747, BTF3, NDUFAB1, MIR3198-2, CUTC, COMMD1, SLA2, C1orf50, SEPTIN8, BLMH, ERICH1, NPM1, TRAF1, ATP2A1, ZNF85,
CYFIP2, ACOX3, ANKHD1, PHEX, PPP2R3C, NUDT7, TMEM143, ZNF688, CYTH1, ZMAT2, SMARCC1, TMEM70, RCC1, AUH, ATP5PO, CCDC32, NFKBIZ, SETD6, FAM53B, KANK1, MRPS7, ZNF808, ERAL1, SNORD68, WTAP,
RELB, CARMIL2, EIF4EBP3, NAPSA, ST6GAL1, ERCC4, ZNF483, CRELD2, DIMT1, RBM27, ERG28, UBE2G1, SLC7A6OS, COG8, NDE1, AMZ2P1, CHIC2, ELP4, TRAIP, SLC60A2, CHDH, B4GALT1, IMMP1L, PRX, NAALADL1,
HMGN2P46, TMEM120B, STK17B, MT-TT, PTPMT1, COPS5, TUFM, UBLCP1, MED18, LPAR2, CRTC3, C9orf40, ZNF581, ZNF814, ETV6, THEMIS2, DDX28, ZCCHC9, DDX19B, PTPRJ, TMEM243, CYRIB, RNF135, NARF, FBXO43,
SNORD98, XPNPEP3, CCDC22, TRAPPC2L, KDM2B, RHOF, MAP4K1, KIF2A, FABP6, MYBPC2, MIF4GD, MORC2-AS1, DNAAF1, MFAP1, SP140, LINC00926, DCAF13P3, RPL13AP5, NT5C1B-RDH14, C17orf75, GCA, SIK3, ATP6V0A2, MIR4723, MIR4680,
CCNH, TIFA, MRPL45, PIM1, NFATC2IP, UBE2D2, C8orf44, CEP120, PDCD4-AS1, CCDC167, PDF, PPM1K, BTBD18, CHD1, NSRP1, BICD1, TERF2, C12orf76, SLC10A3, RAD51B, CASP3, SYTL3, TANK, ALG5, DNAAF2,
PRR29, VTI1A, LOC728752, RASGRP3, ZNF91, INO80E, DCAKD, DARS1, TADA2A, SRSF7, UTP3, EYA3, NDUFA2, GNA13, FRK, GON7, C22orf15, PPP4C, ZNF638-IT1, TOB1-AS1, CDR2, PSMD9, MPV17L2, ATF5, ZNF493,
MDS2, TCF4, MGAT3, RBBP6, NDRG4, PAK6, USP30-AS1, H2AC12, ZNF267, ATP6V1C2, ABHD15, RPS10, SS18L2, WHRN, MTREX, PIM2, SNORA64, TBX21, NIPA2, RASAL1, GNL3, RNF8, P2RX5, FUT8-AS1, EGR1,
SERGEF, MIR4751, RACK1, PAICS, ZUP1, PELI1, MIER3, TZMP1, PSMD7, DEPTOR, RNFT1, BNIP1, BCAS4, BRD7, EARS2, RELL2, XPO1, PSMB3, ZCCHC7, ZNF689, RDH14, VAMP1, MNS1, JAK1, MRPL35,
NXPE3, RRN3P3, UPRT, BBIP1, TLR9, ATG10, MBTPS1, MIX23, PARN, NOMO3, DDIAS, FLJ13224, TSNAXIP1, OXCT1, FAM117A, ACADM, C1orf220, H2BC7, CHCHD3, RIPK2, PQBP1, HDDC3, RAD51C, DANCR, GCSAM,
IFT20, CCT4, SLC25A12, ELOC, EPS15L1, RAD17, TRIM52-AS1, GNA12, ZSCAN32, LINC00852, ELOVL5, MRPS31, SEL1L3, SYVN1, FES, DENND1A, HLA-DOB, SRFBP1, TMEM232, BPTF, PLK1, PPP1R2B, NFATC1, ATP5IF1, LDAH,
CDK7, ZNF764, HSD17B7, PGGT1B, ZBTB2, STAT3, SNORA14B, ACTR8, HMGA1P4, DCK, WDR41, TTC1, CFAP119, ZNF296, PRPSAP1, STARD5, MED24, SNORA44, QRSL1, USP10, EEF2K, UQCC6, EPM2A, MYPOP, HINT1,
DESI1, CCDC69, BDP1, CHADL, HSH2D, LAT2, NOP16, FABP5, FURIN, PSMA5, LCP1, LOC100506922, PPIL4, GMIP, POR, SOCS3, PMCH, TRPM4, PSMB8, EDC3, STAU2, RFXANK, CEP135, LPXN, TRIM69,
RPS13, CYB5R4, UBE2V2, RPS20, XPA, LOC100508408, TAF4B, PSMB10, ANKRD36C, VWCE, UBE2B, CISD1, LINC-PINT, TXNDC11, LOC100287329, ATRX, CMC1, SWSAP1, ARID5B, OXLD1, JAK3, NUP85, PPWD1, HS2ST1, SPOCK2,
LOC100507557, WEE1, OSR2, MYO1D, GEMIN7, CLHC1, CENPK, CBR4, TOP1MT, SNORA73B, CTPS2, SMG1P1, SREK1IP1, FRG1, PNRC2, CEP19, OIP5, DCTN5, RUMY1, PSMB1, ZNRF1, VRK1, NDUFA8, TMEM186, THYN1,
NEK8, MEIG1, SNORD21, MMD, MPHOSPH6, CCAR1, BLOC1S6, UBR5, PIAS2, AGBL2, NPIPB11, LYRM7, CCDC34, LTV1, RPL36AL, MRPL36, BTN2A2, CTRL, COX18, RPL19, C9orf72, TUT7, PAAF1, ALG12, MIR548D1,
RFESD, KDM3A, CCDC47, EXOG, IDH3A, BBS4, VOPP1, CFAP263, NXPH4, MEGF11, RMDN1, ZNF154, LRRC37BP1, SELENOT, RPS10-NUDT3, FIP1L1, ETS1, FOXP3, CFAP36, IGBP1, ZFAT, C18ORF21, SNORD45B, PDCD4, SRSF3,
TBC1D31, TMT1A, FBXO6, LYRM4, ANGPTL6, PTRHD1, LRRC37B, ABI1, TRIM52, SYNE2, RBIS, MKNK1-AS1, CDK14, CORO1A, RPL6, AIFM1, EIF3H, SELENOK, EDRF1, HROB, ARRDC3-AS1, EIF3E, SNORA41, SORL1, LOC100129518,
KREMEN2, BBLN, HP11026, CWC15, MIR548AA1, RESF1, MARCKS, MCCC2, WDR36, ANGPT2, CEP20, UBALD2, FBXO38, DERL3, NOTCH4, DCAF4, ALG6, BCL7A, MTF2, NOPCHAP1, CRYGS, SERPINF1, POLR2K, PRELID3A, TMEM38A,
DAB2IP, SP110, MED27, LYPLA1, IL4I1, SNORD45A, METTL21A, KLHDC4, HDAC3, OTUB1, RMRP, FAF1, NSMCE4A, HLA-B, ACSBG1, LDHA, REV1, RPL5, NDUFAF1, COX6C, ZFP62, LOC374443, PIGH, SASS6, ZNF138,
MRPS6, NAE1, MTNAP1, DYNLL1, AK7, PPIL1, SEC11C, UFL1, RPL24, SNORD96A, TGIF2, RPS12, KHDC1, NFKBID, MTRF1, DHTKD1, PPP1R7, VPS13A, PAGR1, MTMR14, COX5A, SNORD100, DNAJB11, FAM227B, ZNF222,
SEPTIN9, MLYCD, CSPP1, ATP5MC1, DDTL, NR4A2, ZNF675, VAC14-AS1, RINL, CNTRL, TMEM50B, UBE3D, TFEB, PTOV1-AS1, MIR17HG, ABCC1, MIR639, MRM1, HIGD1A, KCNJ13, PRKAR2A-AS1, SH2B2, CFLAR, H4C5, DHRSX,
QRICH2, RPL26L1, RRAGD, UBL7, DNAJC24, RHOT1, METTL5, NUS1, PPP6C, VPS25, ADAM19, EIF3F, ANAPC10, PYM1, RPS15, HIGD2A, ANKRD42, ZNF100, RWDD1, DDT, ALKBH3, ATG5, QARS, CCDC88C, CCDC171,
LINC01431, SLC22A20P, DNAH17, AMFR, RPL13, ZNF527, ERVK3-1, LOC644656, LOC100505942, SMU1, CD79A, SF3B5, MED6, HSPA5, CES3, PCYOX1L, TIAL1, FUT8, ZKSCAN2, STK4, UBL7-DT, PTGDR2, ATP1A3, TNFRSF13C, LOC100507316,
C16orf46, MTDH, SAMM50, TIMM23, CBLN3, ATP5PB, PRMT7, PRSS54, PRDM1, COMMD8, METTL23, TM7SF2, RWDD2A, REC8, AK9, RILPL2, RNA28S5, ICAM3, CYBC1, TMEM161A, PPIG, MAP1LC3B, SLC71A3P, HSD17B6, BCLAF1,
ADAMTS6, NUDT17, CFLAR-AS1, VPS13C, COG7, HSPA4, PA2G4P4, SDF2L1, RUFY3, H2BC13, NME9, NAA15, TANGO6, CCDC18, TTC32, SBNO1, UBE2L6, FDXACB1, CD72, SUMO1, RB1, SPATA24, ERH, PPP1CC, EXOSC9,
SNORD102, GOSR2, RUSC1-AS1, TCERG1, LOC100506014, NBR2, MRPL16, B3GNT2, APIP, HEATR4, ZNF391, ABHD14A, C11orf65, NDUFAF4, TMEM145, YTHDC1, SLX1A-SULT1A3, HCP5, SLC25A45, FCHSD2, SLC25A26, CNOT1, MT-TV, RIDA, ANKRD16,
COTL1, ZC2HC1C, PDE6B, FARS2, ZNF430, MRPL42P5, FKBP11, TMOD2, SGTB, DPH5, LYRM1, GGA3, GMNN, RITA1, METTL15, INTS12, CENPP, PIGB, COA3, PRPF38A, GATB, TBC1D10C, SLK, PRORSD1P, ETF1,
UBB, LINC03040, EYS, TENT2, ATP6V0D1, HCG27, DEPDC1B, TBC1D10B, RPS14, MT-TI, TERT, PUS3, UTP6, ATAD5, ACTR6, DDX10, PGAP2, TBL1XR1, SNU13, SDHAP3, ATP5MC3, GDI2, MT-TD, FLVCR1-DT, USO1,
RPS9, RPS8, ERCC6L2, CYP2R1, RPL23, RBM45, RPL27A, RAB8A, SNORD12C, RPL10A, ZNF589, RTTN, SMIM20, MRAP, ZNF354A, ALG10, RPL27, NSL1, ZNF738, TEX264, ZHX2, RMND5B, FBXO10, SEC63, H2BC8,
PALM2AKAP2, ZSCAN16, CHCHD7, TCEA1, KARS1, AUP1, SNORD104, LOC285819, RAB24, TAMM41, CNTD1, TRPT1, TCF3, MYO6, FAM114A2, TRIM65, SLC7A6, CALR, TMPPE, STX7, ESR2, DTNBP1, IRF2, ACACB, ANAPC4,
ANP32A, CNOT10, DRC9, RNU2-1, PSMB8-AS1, HMGCS1, STK10, NDST2, ZNF10, ATP5PD, CLP1, NPIPA1, SAP30BP, NT5C3B, SUZ12, NPIPB3, MT-TK, GPBP1, RNU2-2, TRIM26, COX15, SLBP, PIK3AP1, MT-TS2, UBE2J1,
N4BP2L2-IT2, LOC100128130, ECSIT, PIK3CD, ZRANB3, ZGRF1, NPIPA2, MTRES1, YIPF1, H4C3, RPL7A, FHIT, CD22, EMC8, NCK1, RPL11, ZNF595, AURKAP1, DUSP22, LDAF1, TRAPPC3, UQCR10, TAF8, SH3BP5, ABRAXAS2,
DDX39A, NDUFA13, AIP, NSMCE2, PABPC3, PDCD2L, MT-TQ, RPL19P12, TRABD, LINC01140, MSH3, INTS2, SLC4A9, MT-TG, UNC79, KICS2, EIF3CL, NKAPP1, HSF2, TOMM20, HSD17B12, ANKRD37, NUTF2, CUEDC2, ZNF571,
SEPSECS-DT, UBIAD1, ZNF93, PSMB9, PHF10, KYAT1, LCK, HLA-G, C12orf43, PSTK, ANKRD6, USP45, EXOSC1, CCDC163, SGK1, SNRNP35, MRPS23, LOC100507250, MRPL1, ZNF671, PAG1, MATR3, TTC28-AS1, KBTBD4, EIF2D,
GRSF1, SEMA3F-AS1, ATG12, LOC100270804, MND1, TMEM135, FBXL19-AS1, TERF1, NSF, HIVEP1, GLB1, SDHAF2, HERPUD1, ALG8, PTER, RPPH1, MRS2, B4GALT3, ZNF266, GTPBP3, MT-TH, RPSAP9, TMC5, SULT1A3, KLHL18,
VMP1, SCLY, MRPL4, NME1, MIEN1, MT-TE, APRT, TSG101, FAU, RGS10, GCSH, ERBIN, CCDC106, PUDP, LIPE, IL6R, LRRC46, MIR922, CAMKMT, CCDC150, RNF138P1, HIRIP3, ZNF830, CBL, STX18,
CENPE, EIF1AD, NDUFS3, PEX2, UBA5, MT-TL2, TMEM67, DDX41, EBP, NDUFB5, MIR939, OMA1, PSMD3, CEPT1, ATP6AP1L, HIKESHI, ALDOC, FCHSD1, GTF2B, ZNF141, TNFSF9, HAUS8, GEMIN6, MIR423, UNC119,
SEC14L1, CACNB1, RNF168, NPIPB5, RHBDD1, TMEM184B, HLA-H, MEIOC, THOC6, TFRC, RUBCN, FYTTD1, EIF4ENIF1, POGLUT1, COX7B, NICN1, RN7SK, STRADA, ATIC, SMARCE1, PCMT1, SLC25A20, SRA1, SPDYE3, LOC100652897,
FXN, MAST1, GRB7, PRMT5-AS1, CTU2, LOC283922, LOC400099, NLRC3, MIR4517, XBP1, C10orf88, HAUS1, CPT1B, ARF2P, OGFOD1, A1BG-AS1, GCAT, MISO1, H3C2, NUDT9, C8orf76, RPS2, NAP1L1, CD160, SLC23A1,
CTSH, TMEM208, OSBPL10, CLPX, CCDC28A, POLR2G, STARD7, PPP1R8, EIF3M, HMBS, NFKBIA, LINC00339, ZNF681, TMA7, STK26, CYP51A1, NLE1, CCNDBP1, EML2-AS1, DELE1, ATM, PPIP5K2, NUDT5, IFI30, EIF3C,
PDE6G, RANBP3, ERP44, TLR1, LRR1, LOC100507412, CHRAC1, SOWAHD, RSBN1L, RBM38, NOP14-AS1, EIF4B, HSPBAP1, COQ7, TIMM17B, LOC100653247, MRPL40, RWDD3, SLC9A7, TSPYL2, CZIB, MEIS2, CFAP251, EIPR1, NHP2,
TMEM161B-DT, DUS2, ZNF785, PARD6A, SETDB2, POLR3G, SNRPA, ULK4, NEK4, HTT, RPSA2, C6orf163, NDUFV2, CCDC62, NUDT21, VMA12, MGAT1, H3C4, LYSMD3, ANKRD13A, THOC7, STARD4, SLC25A18, ZNF439, TXNDC15,
OXA1L, DUT, PFDN6, ZNF254, CEP162, RPL7, PARP16, DCUN1D5, PIGF, DCP2, GSDMD, USB1, MBIP, JAGN1, NDUFAF2, ZNF461, EXOSC7, CROCC, UQCRB, GSPT2, EFCAB7, DENND4A, DRC10, SNORA72, LSM6,
FAM78A, PRMT1, MACROH2A1, FUZ, JMJD6, IQCB1, CETN3, PPARGC1B, MT-TR, ARFGEF1, LOC440600, ZNF639, LOC100505870, KRTCAP3, LOC100132215, TREX1, MRPL58, MAST3, ZNF273, IL16, MCM9, AGPAT3, LAP3, TBKBP1, HSPA9,
SLC4A5, GPT2, PIF1, WSB1, CDK3, ANKLE1, HPS1, SUSD6, TMEM219, SYNC, IFT57, POC5, PIH1D2, HYPK, CMC2, KMT2E-AS1, CCDC78, NME4, HSD17B10, KBTBD8, TRIM68, FNDC8, PSKH1, PDK2, MCM5,
PKD2L2, NSUN6, H2AZ1, CHORDC1, LINC01061, LOC100132352, ZNF44, IFI27L1, ENKD1, PSMC5, RAB30-DT, ADCY5, HCLS1, PPHLN1, ZNF200, HINFP, PDSS1, ING1, INTS6L, RABEP2, HSPA14, WDR43, RPP38, ZNF586, NGDN,
UQCRH, TSPOAP1-AS1

Low expression (56):
RP9P, MIR3605, ZNF812P, LOC100288798, PRRT2, RTN4, SOCS5, HMCES, ERLIN1, OPN3, ITGB1, CC2D2A, USP40, CORO1C, NBPF11, ADAM9, ZNF205, LOC389831, MPRIP, SMURF1, ATF7, SLC2A4RG, BTBD3, LOC100130746, PPP2CB,
CUEDC1, PVR, PTPN21, TP53TG5, TGOLN2, JMJD1C-AS1, IFITM10, MIR4657, MAPK7, TOM1L2, LRRFIP1, CDK16, ATG9A, STARD13, CHML, PURB, FNIP2, MPL, ZNRD2-DT, DLG4, LRRC8E, FNDC3B, KCNK7, ARHGAP21, VWA7,
UXS1, DIP2B, PDE8A, PSAP, MAP4K3, CDH24
